Disease: Wolman disease
Species: Danio rerio
Database: Alliance of Genome Resources disease annotations
Description: A lysosomal acid lipase deficiency characterized by infantile onset of rapidly progressive accumulation of cholesteryl esters and triglycerides throughout the body, resulting in hepatosplenomegaly, severe malnutrition, jaundice, vomiting, diarrhea, steatorrhea. Death usually occurs within the first year of life.
Identifier: DOID:14497
Synonyms: acid cholesteryl ester hydrolase deficiency, Wolman type; acid esterase deficiency; acid lipase deficiency; acute infantile lysosomal acid lipase deficiency; complete cholesterol ester hydrolase deficiency; complete lysosomal acid lipase deficiency
Parent terms: is a lysosomal acid lipase deficiency; is a Infant, Newborn, Diseases
Evidence codes: IEA electronic annotation

Associated genes (1):
- lipf (lipase F, gastric type): implicated via orthology, IEA based on LIPA (Hsa), Lipa (Mmu)
